# GO0048541 peyer s patch development

Organism: Mus musculus
Source: miEAA, miRWalk GO mature

microRNAs (8):
mmu-miR-362-5p, mmu-miR-340-5p, mmu-miR-124-3p, mmu-miR-181a-5p, mmu-miR-7b-5p, mmu-miR-466h-5p, mmu-miR-190a-5p, mmu-miR-206-3p
